Structure: EF2
Species: Caenorhabditis elegans
Database: Alliance of Genome Resources curated wild-type expression
Description: Male specific neuron, large cell body in preanal ganglion, synaptic inputs from ray neurons, class two.
Identifier: WBbt:0007839
Parent terms: is a EF neuron

Genes expressed here (4):
- snf-11 (Transporter): (Nematoda Life Stage, in situ reporter) PMID:27740909
- unc-47 (Vesicular GABA transporter): (Nematoda Life Stage, in situ reporter) PMID:27740909
- unc-25 (Glutamate decarboxylase;Glutamate decarboxylase 1): (Nematoda Life Stage, expression assay) PMID:27740909
- unc-46 (Lysosome-associated membrane glycoprotein 5): (Nematoda Life Stage, in situ reporter) PMID:27740909
